microRNA set: regulation of branching involved in salivary gland morphogenesis
Species: Homo sapiens
Database: miEAA, miRPathDB GO Biological process mature

microRNAs (1):
- hsa-miR-203a-3p
